RPL11
Homo sapiens, Harmonizome dataset Pathway Commons Protein-Protein Interactions

ribosomal protein L11. Ribosomes, the organelles that catalyze protein synthesis, consist of a small 40S subunit and a large 60S subunit. Together these subunits are composed of 4 RNA species and approximately 80 structurally distinct proteins. This gene encodes a ribosomal protein that is a component of the 60S subunit. The protein belongs to the L5P family of ribosomal proteins. It is located in the cytoplasm. The protein probably associates with the 5S rRNA. Alternatively spliced transcript variants encoding different isoforms have been found for this gene. As is typical for genes encoding ribosomal proteins, there are multiple processed pseudogenes of this gene dispersed through the genome. [provided by RefSeq, Dec 2010] (NCBI Entrez Gene Database, 6135)

Link: http://www.ncbi.nlm.nih.gov/gene/6135
Set type: interacting protein
Association: protein-protein associations from low-throughput or high-throughput protein-protein interaction data
Measurement: association by data aggregation

Genes (1757):
AAK1, AAMP, AARS1, ABCD3, ABCE1, ABL1, ACACA, ACADM, ACAT1, ACLY, ACO2, ACOT8, ACOX1, ACP1, ACSL5, ACSM3, ACTA1, ACTA2, ACTB, ACTBL2, ACTC1, ACTG1, ACTG2, ACTL6A, ACTN1,
ACTN4, ACTR1A, ACTR1B, ACTR2, ACTR3, ADAMTSL4, ADAR, AFDN, AFG3L2, AGK, AGL, AGO1, AGO2, AGO3, AGO4, AGRN, AHCY, AHNAK, AHSA1, AIFM1, AIMP1, AIMP2, AK2, AKAP8, AKR7A2,
ALB, ALDH18A1, ALDH1B1, ALDH2, ALDH3A2, ALDH8A1, ALDH9A1, ALDOA, ALDOC, ALKBH7, ALYREF, AMPD1, ANAPC1, ANAPC10, ANK2, ANKFY1, ANKHD1, ANKRD17, ANP32A, ANP32B, ANXA1, ANXA2, ANXA4, ANXA6, ANXA7,
AP1G2, AP2A1, AP2A2, AP2B1, AP2M1, AP2S1, AP3B1, AP3B2, APOB, APOBEC3B, APOE, APRT, ARCN1, ARF1, ARF4, ARF5, ARFGAP1, ARFGEF2, ARG1, ARHGAP17, ARHGAP21, ARHGEF11, ARHGEF12, ARHGEF4, ARHGEF6,
ARL1, ARL2, ARL8B, ARNT, ARPC3, ARRB1, ARRB2, ARSB, ASAH1, ASF1A, ASH2L, ATAD3A, ATAD3B, ATG16L1, ATG3, ATG4A, ATG4B, ATG7, ATP1A1, ATP1A2, ATP2A2, ATP5F1A, ATP5F1B, ATP5F1C, ATP5ME,
ATP5MG, ATP5PO, ATP6V1G2, ATP9A, ATXN2L, AURKA, AURKB, AZGP1, AZI2, BACH1, BAG2, BAG4, BCAP31, BCAS2, BCKDHA, BCL2L2-PABPN1, BCL7C, BCLAF1, BEND5, BET1, BLMH, BLVRB, BMP2K, BOLA2, BRI3BP,
BRIX1, BSN, BTF3, BUB3, BYSL, C18orf32, C1orf35, C1QBP, C8orf33, CACYBP, CAD, CALCOCO2, CALM1, CALML5, CALR, CAMK1D, CAMK2D, CAMK2G, CAMKK2, CAMSAP3, CAND1, CANX, CAPN1, CAPNS1, CAPRIN1,
CAPZA1, CAPZB, CARM1, CAT, CAVIN1, CBL, CBR3, CBS, CBX3, CBX5, CCAR1, CCDC59, CCNT1, CCT2, CCT3, CCT4, CCT5, CCT6A, CCT7, CCT8, CD2AP, CD4, CD81, CDC23, CDC42,
CDC5L, CDCA4, CDIPT, CDK1, CDK13, CDK2, CDK3, CDK4, CDK7, CDKN2A, CDKN2B, CDSN, CELF2, CENPF, CEP250, CEP55, CEP57, CFL1, CHAF1A, CHCHD2, CHCHD3, CHD4, CHLSN, CHMP2A, CHMP4B,
CHTOP, CHUK, CIRBP, CIZ1, CKAP4, CKAP5, CKB, CLASP1, CLIC1, CLINT1, CLTA, CLTB, CLTC, CLTCL1, CMAS, CMSS1, CNBP, CNN3, CNOT1, CNOT12, CNP, COA5, COA6, COASY, COL1A1,
COL8A1, COPA, COPB1, COPB2, COPE, COPG2, COPS5, COPS6, COPS9, COQ8A, CORO1C, COX5B, COX6C, COXFA4, CPAP, CPNE1, CPSF1, CPSF6, CPSF7, CRKL, CSE1L, CSN2, CSNK1A1, CSNK1A1L, CSNK2A1,
CSNK2A2, CSNK2B, CSTA, CSTB, CTNNA1, CTPS1, CTSA, CTSD, CTSH, CUL1, CUL2, CUL3, CUL4A, CUL4B, CUL5, CUL9, CYCS, CYFIP1, CYFIP2, CYP2C8, CYP4Z2P, DAP3, DARS1, DAZAP1, DBN1,
DBT, DCAF1, DCD, DDA1, DDB1, DDOST, DDR1, DDX1, DDX17, DDX18, DDX20, DDX21, DDX24, DDX27, DDX39A, DDX39B, DDX3X, DDX41, DDX42, DDX47, DDX5, DDX50, DDX54, DDX6, DECR1,
DEK, DENND3, DES, DGAT2L7P, DGKE, DGKZ, DHCR7, DHRS2, DHX15, DHX16, DHX30, DHX36, DHX57, DHX8, DHX9, DIAPH1, DICER1, DIMT1, DIS3, DKC1, DLAT, DLD, DLST, DLX4, DNAAF4,
DNAH2, DNAJA1, DNAJA2, DNAJB1, DNAJB11, DNAJC10, DNAJC13, DNAJC7, DNAJC9, DNM2, DNMT1, DOCK7, DOK1, DOK7, DPF2, DPM3, DRG1, DSC1, DSC2, DSG1, DSG4, DSP, DST, DUT, DYNC1H1,
DYNC1I2, DYNC1LI1, DYNC1LI2, DYNC2H1, DYNLL1, DYNLL2, EBNA1BP2, ECH1, ECPAS, EDC4, EEA1, EED, EEF1A1, EEF1A1P5, EEF1A2, EEF1B2, EEF1D, EEF1G, EEF2, EFTUD2, EGFR, EIF1AX, EIF2A, EIF2AK2, EIF2AK4,
EIF2B4, EIF2S1, EIF3A, EIF3B, EIF3C, EIF3CL, EIF3D, EIF3E, EIF3F, EIF3G, EIF3H, EIF3I, EIF3K, EIF3L, EIF3M, EIF4A1, EIF4A2, EIF4A3, EIF4B, EIF4E, EIF4EBP3, EIF4G1, EIF4G2, EIF4G3, EIF4H,
EIF5A, EIF5A2, EIF6, ELAVL1, EMD, EMG1, ENO1, ENO2, EP400, EPB41L3, EPB41L5, EPDR1, EPN1, EPPK1, EPRS1, EPS15, EPS15L1, ERCC4, ERH, ERLIN1, ESD, ESR1, ESS2, ESYT1, ETF1,
EWSR1, EXOSC1, EXOSC10, EXOSC2, EXOSC3, EXOSC4, EXOSC9, EZR, F7, F8, FAF1, FAM120A, FAM151B, FAM91A1, FARSA, FARSB, FASN, FAU, FBL, FBXL13, FBXO22, FER, FERMT3, FIP1L1, FIS1,
FKBP4, FLCN, FLG, FLG2, FLII, FLNA, FLNB, FLNC, FLOT1, FLYWCH1, FMNL1, FMR1, FN1, FNIP1, FNTA, FOXK1, FOXK2, FSCN1, FTO, FTSJ3, FUBP1, FUBP3, FUS, FXR1, FXR2,
FYCO1, G3BP1, G3BP2, GABARAP, GABARAPL1, GABARAPL2, GAK, GALK1, GANAB, GAPDH, GAPDHS, GAR1, GARS1, GART, GATAD2A, GCN1, GEMIN2, GEMIN4, GEMIN5, GFAP, GGH, GIPC1, GLA, GLO1, GLRX3,
GLYR1, GM2A, GMDS, GMPPA, GMPS, GNAI2, GNAI3, GNB1, GNB1L, GNB2, GNB4, GNL2, GNL3, GNL3L, GOLGA2, GOLGA7, GOLGB1, GP1BB, GPC4, GPC6, GPI, GPRC5A, GRB2, GRPEL1, GRSF1,
GRWD1, GSK3A, GSK3B, GSN, GSTK1, GSTP1, GTF2B, GTF2I, GTF3C1, GTF3C3, GTF3C4, GTPBP4, GTSE1, GUCY2F, GYG1, GYS1, H1-0, H1-1, H1-10, H1-2, H1-3, H1-4, H2AC12, H2AC13, H2AC14,
H2AC19, H2AC20, H2AC21, H2AC25, H2AC4, H2AC6, H2AC7, H2AJ, H2AX, H2AZ2, H2BC11, H2BC12, H2BC12L, H2BC13, H2BC14, H2BC15, H2BC17, H2BC18, H2BC21, H2BC26, H2BC3, H2BC5, H2BC7, H2BC9, H3-3A,
H3-4, H3C15, H3C2, H4C6, HACD3, HADHA, HADHB, HARS1, HAT1, HBA2, HBE1, HBG1, HBG2, HBZ, HCFC1, HDAC1, HDAC2, HDAC6, HEATR1, HEBP1, HELLS, HERC2, HERC5, HEY1, HIKESHI,
HIP1, HIP1R, HK1, HK2, HLA-B, HMGA1, HMGB1, HMGB2, HMMR, HNRNPA0, HNRNPA1, HNRNPA1L2, HNRNPA2B1, HNRNPA3, HNRNPAB, HNRNPC, HNRNPCL1, HNRNPD, HNRNPDL, HNRNPF, HNRNPH1, HNRNPH2, HNRNPH3, HNRNPK, HNRNPL,
HNRNPM, HNRNPR, HNRNPU, HNRNPUL1, HNRNPUL2, HOXA9, HOXB9, HOXC8, HOXC9, HP, HP1BP3, HPRT1, HRNR, HSD17B10, HSD17B4, HSDL2, HSP90AA1, HSP90AA2P, HSP90AB1, HSP90AB2P, HSP90B1, HSPA1B, HSPA1L, HSPA4, HSPA4L,
HSPA5, HSPA6, HSPA7, HSPA8, HSPA9, HSPB1, HSPD1, HSPE1, HSPH1, HTATSF1, HTR7, HUWE1, HYOU1, IARS1, ICAM1, IDS, IER3IP1, IGF1R, IGF2BP1, IGF2BP2, IGF2BP3, IGF2R, IGHA1, IGHG1, IGHG2,
IGHM, IGKC, IGKV1-5, IGSF8, IKBKE, IKBKG, ILF2, ILF3, IMMT, IMPDH2, INPPL1, INTS1, IPO5, IPO7, IPO8, IQCB1, IQGAP1, IQGAP2, IQGAP3, IQSEC1, IRGQ, IRS4, IST1, ITCH, ITGA4,
ITGA5, ITGB4, ITSN2, JAK1, JUN, JUP, KARS1, KBTBD6, KCNH2, KDM1A, KEAP1, KHDRBS1, KHSRP, KIDINS220, KIF2A, KIF2C, KLB, KLF16, KLHL12, KMT5C, KPNA2, KPNB1, KRR1, KRT1, KRT10,
KRT13, KRT14, KRT15, KRT16, KRT17, KRT18, KRT19, KRT2, KRT24, KRT27, KRT3, KRT31, KRT33B, KRT35, KRT4, KRT5, KRT6A, KRT6B, KRT6C, KRT7, KRT71, KRT73, KRT75, KRT76, KRT77,
KRT78, KRT8, KRT80, KRT82, KRT85, KRT9, KTN1, KYAT3, LACTB, LAMB2, LANCL1, LARP1, LARP4, LARP4B, LARS1, LAS1L, LBR, LCK, LDHA, LDHAL6A, LDHB, LENG1, LEO1, LETM2, LGALS1,
LGALS3BP, LGALS7B, LGMN, LIG4, LIMA1, LIN7A, LLGL1, LMNA, LMNB1, LONP1, LRP11, LRPPRC, LRRC15, LRRC47, LRRC59, LRRK2, LSM14A, LSM2, LSM3, LTV1, LUC7L2, LUC7L3, LUZP2, LYAR, LYPLA1,
LYPLA2, LYZ, MACF1, MACROD1, MACROH2A1, MAGED2, MAMDC2, MAP1A, MAP1B, MAP1LC3A, MAP1LC3B, MAP1S, MAP3K1, MAP3K11, MAP3K14, MAP3K7, MAP4, MAP7, MAP7D1, MAP7D2, MAPK1, MAPK14, MAPK8, MAPRE1, MARCKS,
MARK1, MARK2, MARK3, MARK4, MARS1, MAT2A, MATR3, MAZ, MBNL1, MCCC1, MCCC2, MCF2L, MCM2, MCM3, MCM4, MCM5, MCM7, MDH2, MDM2, MDN1, MED30, MED8, MELK, MEMO1, MET,
MFAP4, MIDEAS, MIF, MKI67, MLEC, MME, MMP2, MMS19, MOB1A, MOGS, MOV10, MPP2, MRE11, MRPL12, MRPL17, MRPL19, MRPL43, MRPS11, MRPS14, MRPS15, MRPS16, MRPS22, MRPS23, MRPS27, MRPS28,
MRPS35, MRPS5, MRPS9, MRTO4, MSANTD4, MSH2, MSH5, MSH6, MSX1, MTAP, MTDH, MTHFD1, MTHFD1L, MTHFD2, MTPN, MTREX, MVP, MYBBP1A, MYC, MYCBP, MYCBP2, MYH10, MYH14, MYH9, MYL1,
MYL12A, MYL6, MYLK2, MYO18A, MYO1B, MYO1C, MYO1D, MYO6, MYOCD, MZT2B, NAA15, NAA38, NACA, NAE1, NAP1L1, NAP1L4, NAPA, NASP, NAT1, NAT10, NBR1, NCBP1, NCLN, NCOA5, NCOA7,
NCOR1, NDUFA2, NDUFB4, NDUFS1, NDUFS3, NEDD4, NEDD8, NEFM, NEK1, NEK9, NEMF, NFKB1, NFKB2, NFKBIB, NIF3L1, NIP7, NIPSNAP1, NIPSNAP2, NKRF, NME1, NME2, NOC3L, NOLC1, NOM1, NOMO2,
NONO, NOP10, NOP2, NOP56, NOP58, NPM1, NQO1, NQO2, NSMAF, NSUN2, NTPCR, NUAK1, NUCLEOLIN, NUDC, NUDT1, NUDT16L1, NUDT21, NUMA1, NUP107, NUP133, NUP153, NUP155, NUP160, NUP188, NUP210,
NUP214, NUP50, NUP88, NUP93, NXF1, OAT, OBSL1, OFD1, P4HB, PA2G4, PABPC1, PABPC3, PABPC4, PABPN1, PACS1, PAFAH1B3, PAICS, PAIP2, PAK1IP1, PAK5, PAN2, PARP1, PC, PCBD1, PCBP1,
PCBP2, PCCA, PCCB, PCM1, PCMT1, PCNA, PDCD10, PDCD6, PDCD6IP, PDCD7, PDE4D, PDHA1, PDHB, PDIA3, PDIA4, PDIA6, PDPK1, PDXK, PEBP1, PEF1, PELP1, PES1, PFDN2, PFKL, PFKP,
PFN1, PFN2, PGAM2, PGAM5, PGGT1B, PGK1, PGM3, PHB1, PHB2, PHF5A, PHGDH, PHKA2, PI4KA, PIAS1, PIAS2, PICALM, PIGK, PIK3C2A, PIK3R2, PIM1, PIN1, PIP, PKM, PKN1, PKN2,
PKP1, PLEC, PLOD1, PLOD3, PLRG1, PLS3, PML, PMVK, PNP, POF1B, POFUT2, POLD1, POLDIP2, POLR1A, POLR1C, POLR2A, POLR2C, POLR2E, POLR2H, POP1, POTEE, POTEF, PPA1, PPIA, PPID,
PPIH, PPIL1, PPL, PPM1A, PPM1B, PPP1CA, PPP1CB, PPP1CC, PPP1R12A, PPP2CA, PPP2CB, PPP2R1A, PPP2R1B, PPP2R2B, PPP3CB, PPP4C, PPT1, PRC1, PRDX1, PRDX2, PRDX3, PRDX4, PRDX6, PRH2, PRKAA1,
PRKAA2, PRKAB1, PRKAB2, PRKACA, PRKAG1, PRKAG2, PRKAR2A, PRKCA, PRKCD, PRKCI, PRKCSH, PRKCZ, PRKDC, PRKRA, PRMT1, PRMT5, PRP4K, PRPF19, PRPF3, PRPF31, PRPF38B, PRPF39, PRPF4, PRPF6, PRPF8,
PRPH, PRRC2C, PSIP1, PSMA1, PSMA2, PSMA4, PSMA6, PSMA7, PSMB1, PSMB2, PSMB4, PSMB5, PSMC1, PSMC2, PSMC3, PSMC4, PSMC5, PSMC6, PSMD1, PSMD11, PSMD12, PSMD13, PSMD2, PSMD3, PSMD4,
PSMD5, PSMD6, PSMD9, PSME3, PSPC1, PTBP1, PTBP3, PTCD3, PTGES3, PTGS2, PTK2B, PTPN11, PTPN23, PTS, PUF60, PUM1, PURA, PWP1, PXN, PYCR1, PYGB, PYGL, QARS, QKI, QPCT,
QPCTL, QRICH1, RAB10, RAB11FIP5, RAB15, RAB1A, RAB23, RAB33B, RAB35, RAB39A, RAB3GAP2, RAB7A, RAB8B, RABAC1, RAC1, RAC2, RAC3, RACK1, RAD21, RAD50, RAE1, RAN, RANBP1, RANBP2, RANBP6,
RANGAP1, RAP1B, RAP2B, RARS1, RASSF1, RASSF5, RAVER1, RBBP4, RBBP6, RBBP7, RBFOX2, RBM10, RBM12B, RBM14, RBM15, RBM15B, RBM22, RBM28, RBM3, RBM34, RBM39, RBM4, RBM4B, RBM7, RBM8A,
RBMX, RBMXL1, RBMXL2, RCBTB1, RCC1, RCC2, RCN2, RDX, RECQL4, RER1, RFC1, RFC2, RFC4, RFC5, RNF149, RNMT, RNPC3, RNPS1, RO60, RPA1, RPF2, RPL10, RPL10A, RPL10L, RPL12,
RPL13, RPL13A, RPL13AP3, RPL14, RPL15, RPL17, RPL18, RPL18A, RPL19, RPL21, RPL22, RPL23, RPL23A, RPL24, RPL26, RPL26L1, RPL27, RPL27A, RPL28, RPL29, RPL3, RPL30, RPL31, RPL32, RPL34,
RPL35, RPL35A, RPL36, RPL36A, RPL36AL, RPL37A, RPL38, RPL4, RPL5, RPL6, RPL7, RPL7A, RPL7L1, RPL8, RPLP0, RPLP1, RPLP2, RPN1, RPN2, RPRD1A, RPS10, RPS10P5, RPS11, RPS12, RPS13,
RPS14, RPS15A, RPS16, RPS17, RPS18, RPS19, RPS19BP1, RPS2, RPS20, RPS21, RPS23, RPS24, RPS25, RPS26, RPS27, RPS27A, RPS27L, RPS28, RPS29, RPS3, RPS3A, RPS4X, RPS4Y1, RPS5, RPS6,
RPS6KA1, RPS6KA3, RPS6KA4, RPS6KA6, RPS7, RPS8, RPS9, RPSA, RPTN, RRBP1, RRP1, RRP12, RRS1, RSL1D1, RTCB, RTRAF, RUVBL1, RUVBL2, S100A11, S100A16, S100A2, S100A7, S100A8, S100A9, SACK1D,
SACK1H, SAFB, SAFB2, SAG, SAMHD1, SAR1B, SARS1, SART3, SCAP, SCN1A, SCRIB, SCYL2, SDCBP, SDHA, SDHB, SEC11A, SEC11C, SEC16A, SEC23A, SEC23B, SEC24A, SEC24B, SEC24C, SEC31A, SEC61A1,
SENP3, SENP8, SEPTIN7, SEPTIN9, SERBP1, SERPINB12, SERPINB13, SERPINB2, SERPINB3, SERPINB4, SERPINE1, SERPINH1, SERTAD4, SET, SF1, SF3A1, SF3B1, SF3B2, SF3B3, SF3B4, SF3B5, SFN, SFPQ, SFXN1, SGPL1,
SHMT1, SHOC2, SIK2, SIK3, SKA1, SKA2, SKA3, SKIC3, SKIC8, SLC16A1, SLC25A1, SLC25A10, SLC25A11, SLC25A13, SLC25A22, SLC25A3, SLC25A4, SLC25A5, SLC25A6, SLC2A1, SLC4A5, SLFN5, SLIRP, SLK, SMAD6,
SMAP1, SMARCA4, SMARCA5, SMARCB1, SMARCC1, SMARCC2, SMC1A, SMC2, SMC4, SMCHD1, SMG1, SMG8, SMG9, SMURF2, SNAP29, SND1, SNRNP200, SNRNP27, SNRNP35, SNRNP40, SNRNP70, SNRPA, SNRPA1, SNRPB, SNRPB2,
SNRPC, SNRPD1, SNRPD2, SNRPD3, SNRPE, SNRPF, SNRPG, SNU13, SNX3, SPCS1, SPCS2, SPCS3, SPG7, SPIN1, SPIN3, SPR, SPTAN1, SPTBN1, SPTLC1, SQSTM1, SRI, SRM, SRP14, SRP19, SRP9,
SRPK1, SRPK2, SRPX, SRRM1, SRRM2, SRRT, SRSF1, SRSF10, SRSF11, SRSF2, SRSF3, SRSF4, SRSF5, SRSF6, SRSF7, SRSF9, SSB, SSBP1, SSR4, SSRP1, STAT1, STAT3, STAT5B, STAU1, STBD1,
STIP1, STK10, STK3, STK33, STK38, STK4, STMN1, STOM, STOML2, STON2, STRAP, STRBP, SUB1, SUCLA2, SUGP2, SUMO1, SUMO2, SUMO3, SUPT16H, SUPT4H1, SURF4, SYK, SYNCRIP, SYNE1, TAB1,
TAF1, TAF15, TAGLN2, TANK, TARDBP, TARS1, TBC1D15, TBC1D2B, TBK1, TBKBP1, TBL2, TCEAL1, TCERG1, TCOF1, TCP1, TECR, TEFM, TENM3, TERF2, TEX10, TF, TFAM, TFCP2, TFG, TFRC,
TGM1, TGM3, THOC1, THOC2, THOC6, THRAP3, TIA1, TIAL1, TICAM2, TIGAR, TIMM44, TIMM50, TMC1, TMED1, TMED10, TMED2, TMED7, TMED9, TMEM160, TMOD3, TMPO, TNIK, TNK1, TNK2, TNKS,
TNPO1, TNPO2, TNRC6A, TNRC6B, TNRC6C, TOMM34, TOP1, TOP2A, TOP2B, TOPBP1, TOR1AIP1, TP53, TP53BP1, TPI1, TPR, TRA2A, TRAP1, TRIM11, TRIM21, TRIM28, TRIM33, TRIM41, TRIM45, TRIP11, TRIP12,
TSLIG3A, TSR1, TSR2, TTBK2, TTC9C, TTLL12, TTN, TUBA1A, TUBA1B, TUBA1C, TUBA3C, TUBA4A, TUBA8, TUBB, TUBB1, TUBB2A, TUBB3, TUBB4B, TUBB6, TUBG1, TUBGCP2, TUBGCP3, TUFM, TUT4, TXN,
TYMS, U2AF1, U2AF2, U2SURP, UBA5, UBA52, UBAP2L, UBB, UBC, UBD, UBE2L3, UBE2M, UBE2NL, UBE2O, UBE3C, UBL4A, UBL5, UBR4, UBR5, UBTF, UCK2, ULK3, UNC45A, UNC80, UPF1,
UPF2, UQCRB, USP11, USP34, USP7, USP9X, UTP18, UTP3, UTRN, VAMP8, VAPA, VARS1, VASP, VAT1, VCAM1, VCL, VCP, VDAC1, VDAC2, VDAC3, VHL, VIM, VPS35, VPS4A, VSIG8,
VTA1, VTN, WASF1, WASF2, WBP2, WBP4, WDFY3, WDR11, WDR18, WDR36, WDR41, WDR45B, WDR48, WDR5, WDR62, WDR77, WEE1, WWP1, WWP2, XPNPEP3, XPO1, XPO5, XRCC5, XRCC6, XRN2,
YAE1, YARS1, YBEY, YBX1, YBX3, YES1, YIPF1, YKT6, YLPM1, YME1L1, YTHDC2, YTHDF2, YWHAB, YWHAE, YWHAG, YWHAH, YWHAQ, YWHAZ, ZBTB1, ZC3H4, ZC3HAV1, ZC3HAV1L, ZCCHC8, ZMAT5, ZNF207,
ZNF326, ZNF346, ZNF510, ZNF638, ZNF768, ZRANB2, ZYX
